Organism: Homo sapiens
Source: Rat Genome Database disease ontology annotations
Evidence codes: IAGP association of genotype and phenotype

Genes annotated directly (2):
- LOC129935240: IAGP from ClinVar PMID:20648054
- COL3A1 (collagen type III alpha 1 chain): IAGP from ClinVar; IAGP from ClinVar PMID:10051163; IAGP from ClinVar PMID:10706896; 47 more

Disease: Ehlers-Danlos Syndrome Type 4
Identifier: DOID:9001287
Synonyms: EDS4; EDS IV; Ehlers-Danlos syndrome, Type 4 Variant; Ehlers Danlos Syndrome, Type IV
Parent terms: is a Ehlers-Danlos syndrome
Child terms with annotated genes: vascular type Ehlers-Danlos syndrome (1)
